Megalodesulfovibrio gigas DSM 1382 = ATCC 19364: curated Gene Ontology annotations
Source: UniProt-GOA
Evidence codes: IDA direct assay; IPI physical interaction

cytoplasm (cellular component, GO:0005737)
- aprA (Adenylylsulfate reductase subunit alpha): located in, IDA PMID:7240092
- aprB (Adenylylsulfate reductase subunit beta): located in, IDA PMID:7240092

4 iron, 4 sulfur cluster binding (molecular function, GO:0051539)
- aprB: enables, IDA PMID:19820092; enables, IDA PMID:2158885

FAD binding (molecular function, GO:0071949)
- aprA: enables, IDA PMID:19820092; enables, IDA PMID:2158885

adenylyl-sulfate reductase activity (molecular function, GO:0009973)
- aprA: enables, IDA PMID:7240092; enables, IDA PMID:2158885; enables, IDA PMID:19820092

protein binding (molecular function, GO:0005515)
- aprA: enables, IPI with UniProtKB:T2G899 PMID:19820092
- aprB: enables, IPI with UniProtKB:T2G6Z9 PMID:19820092

protein heterodimerization activity (molecular function, GO:0046982)
- aprA: enables, IDA PMID:19820092
- aprB: enables, IDA PMID:19820092

dissimilatory sulfate reduction (biological process, GO:0019420)
- aprA: involved in, IDA PMID:19820092; involved in, IDA PMID:7240092; involved in, IDA PMID:2158885
- aprB: involved in, IDA PMID:19820092; involved in, IDA PMID:7240092; involved in, IDA PMID:2158885

protein heterotetramerization (biological process, GO:0051290)
- aprA: involved in, IDA PMID:2158885; involved in, IPI with UniProtKB:T2G899 PMID:2158885
- aprB: involved in, IDA PMID:2158885; involved in, IPI with UniProtKB:T2G6Z9 PMID:2158885
